Organism: Mus musculus
Source: miEAA, miRWalk GO mature

microRNAs (24):
mmu-miR-324-3p, mmu-miR-425-5p, mmu-miR-7b-5p, mmu-let-7b-5p, mmu-miR-206-3p, mmu-miR-297a-5p, mmu-miR-24-3p, mmu-miR-149-5p, mmu-miR-223-3p, mmu-miR-340-5p, mmu-miR-34b-5p, mmu-miR-541-5p, mmu-miR-15a-5p, mmu-miR-301b-3p, mmu-miR-17-5p, mmu-miR-181a-5p, mmu-miR-19b-3p, mmu-miR-9-5p, mmu-miR-136-5p, mmu-miR-362-5p, mmu-miR-200a-3p, mmu-miR-205-5p, mmu-miR-26a-5p, mmu-miR-190a-5p

microRNA set: GO0044325 ion channel binding
